Transcription factor: Mecp2 (methyl CpG binding protein 2)
Species: Rattus norvegicus
Database: TransmiR v3, literature

Repressed microRNAs (2):
- rno-mir-132: feedback loop; PMID 20711185
- rno-mir-212: PMID 20711185
